Organism: Mus musculus
Source: miEAA, miRTarBase mature

microRNAs (1):
- mmu-miR-760-5p

microRNA set: Pde3a
